# response to external biotic stimulus

Organism: Gallus gallus
Source: Gene Ontology annotations
Aspect: biological process
Further genes annotated only to more specific terms: 418
Evidence codes: IEA electronic annotation

Any process that results in a change in state or activity of a cell or an organism (in terms of movement, secretion, enzyme production, gene expression, etc.) as a result of an external biotic stimulus, an external stimulus caused by, or produced by living things.

Genes annotated directly (1):
- GRP (gastrin releasing peptide): involved in, IEA

Identifier: GO:0043207
Parent terms: is a response to external stimulus; is a response to biotic stimulus
Child terms with annotated genes: response to molecule of bacterial origin (97); response to molecule of fungal origin (1); response to other organism (418); detection of external biotic stimulus (13)
